PMC10341762__F1
Homo sapiens, Harmonizome dataset PFOCR Pathway Figure Associations 2024

One-carbon metabolism (Pathway Figure Optical Character Recognition, )

Study: PMC10341762
Link: https://pfocr.wikipathways.org/figures/PMC10341762__F1.html
Set type: pathway
Association: protein-pathway associations extracted from figures in published literature
Measurement: association by literature curation

Genes (7):
CBS, DHFR, BAD, MTRR, MTHFD1, BHMT, MTHFR
